GO term: mitogen-activated protein kinase kinase binding
Species: Dictyostelium discoideum
Database: Gene Ontology annotations
Description: Binding to a mitogen-activated protein kinase kinase, a protein that can phosphorylate a MAP kinase.
Identifier: GO:0031434
Synonyms: MAPKK binding
Parent terms: is a protein kinase binding
Aspect: molecular function
Evidence codes: IPI physical interaction

Genes annotated directly (2):
- mip1-1 (MEK1 interacting protein 1): enables, IPI with mekA PMID:12062087
- mip1-2 (MEK1 interacting protein 1): enables, IPI with mekA PMID:12062087
